PMC2360197-6603490x1.doc-0-Supplementary Table 2 1 Up-regulated Genes From Top 250 On Chromosomal Bands With Frequent 5 Gains
Homo sapiens, Enrichr library Rummagene signatures

Study: PMC2360197
Set type: gene sets mined from supplementary tables of open-access papers
Resource: https://rummagene.com/

Labelled up (30):
TBL2, TOP1, NME1, FASN, SEC16A, TPD52, GRK2, TOR1B, LIG3, EIF3B, SLC35B1, STEAP1, JUP, MANF, MAP2K3, ARHGDIA, UBE2C, IMPDH1, AHCY, MYBL2, RAB2A, MRPL3, ACACA, ATP2C1, PDIA5,
STEAP1B, SND1, GUSB, ABHD11, PPP1CA
